Organism: Rattus norvegicus
Source: miEAA, GO Annotations indirect mature

microRNAs (2):
rno-miR-208a-3p, rno-miR-124-3p

microRNA set: extracellular matrix disassembly (GO:0022617)
